# cardiac ventricle morphogenesis

Organism: Gallus gallus
Source: Gene Ontology annotations
Aspect: biological process
Evidence codes: IEA electronic annotation

The process in which the cardiac ventricle is generated and organized. A cardiac ventricle receives blood from a cardiac atrium and pumps it out of the heart.

Genes annotated directly (3):
- NOTCH1 (notch 1): involved in, IEA
- DLL4 (delta like canonical Notch ligand 4): involved in, IEA
- HEYL (hes related family bHLH transcription factor with YRPW motif like): involved in, IEA

Further genes annotated to more specific terms (33):
- MED1 (mediator complex subunit 1)
- MYL2 (myosin, light chain 2, regulatory, cardiac, slow)
- HAND2 (heart and neural crest derivatives expressed 2)
- BMP10 (bone morphogenetic protein 10)
- GATA3 (GATA binding protein 3)
- A0A8V0XN14
- TBX20 (T-box 20)
- PROX1 (prospero homeobox 1)
- RBPJ (recombination signal binding protein for immunoglobulin kappa J region)
- LRP2 (LDL receptor related protein 2)
- TGFB2 (transforming growth factor beta 2)
- ISL1 (ISL LIM homeobox 1)
- CPE (carboxypeptidase E)
- BMPR1A (bone morphogenetic protein receptor type 1A)
- NPY2R (neuropeptide Y receptor Y2)
- POU4F1 (POU class 4 homeobox 1)
- HAND1 (heart and neural crest derivatives expressed 1)
- ZFPM2 (zinc finger protein, FOG family member 2)
- MYBPC3 (myosin binding protein C3)
- GATA4 (GATA binding protein 4)
- PKP2 (plakophilin 2)
- A0A8V0XY91
- DSP (desmoplakin)
- TNNT2 (troponin T2, cardiac type)
- MYH7 (myosin, heavy chain 7, cardiac muscle, beta)
- NKX2-5 (NK2 homeobox 5)
- TBX5 (T-box 5)
- JAG1 (jagged canonical Notch ligand 1)
- MYL3 (myosin, light chain 3, alkali; ventricular, skeletal, slow)
- NOG (noggin)
- NRG1 (neuregulin 1)
- SEMA3C (semaphorin 3C)
- SFRP2 (secreted frizzled related protein 2)

Identifier: GO:0003208
Parent terms: is a cardiac chamber morphogenesis; part of cardiac ventricle development
Child terms with annotated genes: cardiac ventricle formation (3); cardiac left ventricle morphogenesis (8); cardiac right ventricle morphogenesis (13); ventricular cardiac muscle tissue morphogenesis (23)
